basement membrane assembly
Canis lupus familiaris, Gene Ontology annotations

The aggregation, arrangement and bonding together of a set of components to form a basement membrane, a part of the extracellular region that consists of a thin layer of dense material found in various animal tissues interposed between the cells and the adjacent connective tissue.

Identifier: GO:0070831
Parent terms: is a basement membrane organization; is a extracellular matrix assembly
Aspect: biological process
Evidence codes: IBA biological aspect of ancestor; IEA electronic annotation

Genes annotated directly (1):
- LAMB1 (laminin subunit beta 1): involved in, IEA

Genes annotated directly: involved in, IBA; IEA (5):
LAMB4, NTN4, PXDN, LAMB3, LAMB2
